PMC10417163__F2
Homo sapiens, Harmonizome dataset PFOCR Pathway Figure Associations 2024

Signaling pathways play an essential role in organizing the Golgi apparatus and maintaining neuronal polarity during neurogenesis (Pathway Figure Optical Character Recognition, )

Study: PMC10417163
Link: https://pfocr.wikipathways.org/figures/PMC10417163__F2.html
Set type: pathway
Association: protein-pathway associations extracted from figures in published literature
Measurement: association by literature curation

Genes (8):
- ARF1 (ARF GTPase 1)
- DAB1 (DAB adaptor protein 1)
- GOLPH3 (golgi phosphoprotein 3)
- MYO18A (myosin XVIIIA)
- PITPNA (phosphatidylinositol transfer protein alpha)
- PITPNB (phosphatidylinositol transfer protein beta)
- RHOA (ras homolog family member A)
- STK25 (serine/threonine kinase 25)
